negative regulation of telomere maintenance
Bos taurus, Gene Ontology annotations

Any process that stops, prevents, or reduces the frequency, rate or extent of a process that affects and monitors the activity of telomeric proteins and the length of telomeric DNA.

Identifier: GO:0032205
Synonyms: down regulation of telomere maintenance; down-regulation of telomere maintenance; downregulation of telomere maintenance
Parent terms: is a regulation of telomere maintenance; is a negative regulation of DNA metabolic process; is a negative regulation of chromosome organization
Regulates: negatively regulates telomere maintenance
Child terms with annotated genes: negative regulation of telomere maintenance via recombination (1); negative regulation of telomere capping (4); negative regulation of telomere maintenance via telomere lengthening (13); negative regulation of telomere maintenance in response to DNA damage (3); negative regulation of telomeric loop disassembly (1)
Aspect: biological process
Evidence codes: IEA electronic annotation; ISS sequence or structural similarity

Genes annotated directly (3):
- ERCC4 (ERCC excision repair 4, endonuclease catalytic subunit): involved in, IEA
- TERF2IP (TERF2 interacting protein): involved in, IEA
- ERCC1 (ERCC excision repair 1, endonuclease non-catalytic subunit): involved in, IEA; ISS

Further genes annotated to more specific terms (16):
ACD CTC1 DCP2 EXOSC10 HNRNPA1 NAT10 NBN PIF1 POT1 RAD50 RTEL1 SLX4 TEN1 TERF2 TINF2 TNKS2
